PD181467
Homo sapiens, Probes & Drugs

Targets (8):
- CA12 (carbonic anhydrase 12): biochemical pActivity 6.23
- GABRA2 (gamma-aminobutyric acid type A receptor subunit alpha2): biochemical pActivity 5.51
- CA9 (carbonic anhydrase 9): biochemical pActivity 7.42
- GABRA1 (gamma-aminobutyric acid type A receptor subunit alpha1): biochemical pActivity 5.51
- GABRB1 (gamma-aminobutyric acid type A receptor subunit beta1): biochemical pActivity 5.51
- GABRA4 (gamma-aminobutyric acid type A receptor subunit alpha4): biochemical pActivity 5.51
- GABRA3 (gamma-aminobutyric acid type A receptor subunit alpha3): biochemical pActivity 5.51
- GABRG2 (gamma-aminobutyric acid type A receptor subunit gamma2): biochemical pActivity 5.51
